untitled
Mus musculus, PANTHER Pathway, Enrichment Map gene sets

Identifier: P05916
Note: members projected from human orthologs

Genes (23):
- Gng4 (guanine nucleotide binding protein (G protein), gamma 4)
- Gnao1 (guanine nucleotide binding protein, alpha O)
- Adcy7 (adenylate cyclase 7)
- Gng3 (guanine nucleotide binding protein (G protein), gamma 3)
- Gng10 (guanine nucleotide binding protein (G protein), gamma 10)
- Pdyn (prodynorphin)
- Gng8 (guanine nucleotide binding protein (G protein), gamma 8)
- Avp (arginine vasopressin)
- Gnai2 (G protein subunit alpha i2)
- Gnai3 (G protein subunit alpha i3)
- Oprk1 (opioid receptor, kappa 1)
- Gng7 (guanine nucleotide binding protein (G protein), gamma 7)
- Gnai1 (G protein subunit alpha i1)
- Gng12 (guanine nucleotide binding protein (G protein), gamma 12)
- Gnb2 (guanine nucleotide binding protein (G protein), beta 2)
- Gnb3 (guanine nucleotide binding protein (G protein), beta 3)
- Gnb4 (guanine nucleotide binding protein (G protein), beta 4)
- Gng2 (guanine nucleotide binding protein (G protein), gamma 2)
- Gngt2 (guanine nucleotide binding protein (G protein), gamma transducing activity polypeptide 2)
- Gnb1 (guanine nucleotide binding protein (G protein), beta 1)
- Gnb5 (guanine nucleotide binding protein (G protein), beta 5)
- Adcy2 (adenylate cyclase 2)
- Oxt (oxytocin)
